# MAPK14

Organism: Homo sapiens
Source: Enrichr library BioPlex 2017
Set type: proteins that physically interact with the named protein or belong to its complex
Resource: http://bioplex.hms.harvard.edu/

Genes (52):
- LIPG (lipase G, endothelial type)
- HOXB6 (homeobox B6)
- DCUN1D5 (defective in cullin neddylation 1 domain containing 5)
- MKNK1 (MAPK interacting serine/threonine kinase 1)
- IQGAP1 (IQ motif containing GTPase activating protein 1)
- DUSP7 (dual specificity phosphatase 7)
- HOXB9 (homeobox B9)
- MEF2D (myocyte enhancer factor 2D)
- MKNK2 (MAPK interacting serine/threonine kinase 2)
- ERF (ETS2 repressor factor)
- RHBDF1 (rhomboid 5 homolog 1)
- MYLK3 (myosin light chain kinase 3)
- MAPKAPK3 (MAPK activated protein kinase 3)
- PRKY (protein kinase Y-linked (pseudogene))
- HOXC10 (homeobox C10)
- CCDC8 (coiled-coil domain containing 8 subunit of 3M complex)
- SLX4IP (SLX4 interacting protein)
- MIDEAS (mitotic deacetylase associated SANT domain protein)
- GTSF1 (gametocyte specific factor 1)
- CIZ1 (CDKN1A interacting zinc finger protein 1)
- DUSP9 (dual specificity phosphatase 9)
- TAFA3 (TAFA chemokine like family member 3)
- RPS6KA4 (ribosomal protein S6 kinase A4)
- ARL13B (ARF like GTPase 13B)
- RALB (RAS like proto-oncogene B)
- KIF22 (kinesin family member 22)
- TPX2 (TPX2 microtubule nucleation factor)
- DUSP16 (dual specificity phosphatase 16)
- GPR156 (G protein-coupled receptor 156)
- CAMKK2 (calcium/calmodulin dependent protein kinase kinase 2)
- CSNK1G2 (casein kinase 1 gamma 2)
- USP47 (ubiquitin specific peptidase 47)
- LCOR (ligand dependent nuclear receptor corepressor)
- FLYWCH2 (FLYWCH family member 2)
- RICTOR (RPTOR independent companion of MTOR complex 2)
- FBXW8 (F-box and WD repeat domain containing 8)
- MYF6 (myogenic factor 6)
- LRRC1 (leucine rich repeat containing 1)
- MAPKAPK2 (MAPK activated protein kinase 2)
- HOXA10 (homeobox A10)
- RECQL4 (RecQ like helicase 4)
- TRMT1L (tRNA methyltransferase 1L)
- PPIL2 (peptidylprolyl isomerase like 2)
- GFER (growth factor, augmenter of liver regeneration)
- MAP2K3 (mitogen-activated protein kinase kinase 3)
- CUL7 (cullin 7)
- RNF138 (ring finger protein 138)
- PTPRR (protein tyrosine phosphatase receptor type R)
- RPS6KA5 (ribosomal protein S6 kinase A5)
- HOXC9 (homeobox C9)
- OBSL1 (obscurin like cytoskeletal adaptor 1)
- AMMECR1L (AMMECR1 like)
